Organism: Homo sapiens
Source: Enrichr library Orphanet Augmented 2021
Set type: genes associated with a disease
Resource: http://www.orphadata.org/

Genes (101):
ACAP3, ACTN4, ADAM15, AGRN, AHNAK, ANAPC2, ANKRD52, AP2A1, ARFGAP1, ATG2A, BCL9L, CAPN15, CENPB, CIC, CLCN7, CLPTM1, CLUH, CNOT12, CPSF1, DPP9, DVL1, EHBP1L1, ERF, FLII, FLNA,
FZR1, GAK, GBF1, HELZ2, HGS, HSF1, INF2, INPPL1, INTS1, KIFC2, LMF2, LZTR1, MAFK, MAN1B1, MAP3K6, MAP7D1, MIB2, MICALL1, MINK1, MPRIP, MROH1, MYH9, NACC1, NCOR2, NIBAN2,
NUMA1, OGDH, PCNX3, PHRF1, PIEZO1, PIP5K1C, PKD1, PKD1P1, PLCB3, PLD2, PLEC, PLEKHM2, PLXNA1, PLXNB2, PNPLA6, PPP1R12C, PPP1R16A, PPP1R37, PPP1R9B, PRKCSH, PRR12, PRRC2A, PTPN23, RAI1, REXO1,
RPS6KA4, RPTOR, RRBP1, SBF1, SBNO2, SCAF1, SCRIB, SCYL1, SDF4, SEC16A, SEPTIN9, SIPA1L3, SLC12A4, SLC38A10, SLC39A13, SSH3, TAOK2, TBC1D9B, TMEM184B, TMEM259, TNRC18, UPF1, WDR81, ZDHHC8, ZNF865,
ZSWIM8

Set: Plectin-related  limb-girdle muscular dystrophy R17 ORPHA:254361
